Gene list: BMP receptor binding
Species: Homo sapiens
Database: Harmonizome dataset GO Molecular Function Annotations 2023
Description: Interacting selectively and non-covalently with a BMP receptor. (Gene Ontology, GO_0070700)
Link: http://amigo.geneontology.org/amigo/term/GO:0070700
Set type: molecular function
Association: gene-molecular function associations from curated gene annotations
Measurement: association by literature curation

Genes (11):
- CDH5 (cadherin 5)
- BMP3 (bone morphogenetic protein 3)
- PYCARD (PYD and CARD domain containing)
- BMP4 (bone morphogenetic protein 4)
- SRC (SRC proto-oncogene, non-receptor tyrosine kinase)
- SCUBE3 (signal peptide, CUB domain and EGF like domain containing 3)
- GDF2 (growth differentiation factor 2)
- BMP5 (bone morphogenetic protein 5)
- BMP2 (bone morphogenetic protein 2)
- ELAPOR2 (endosome-lysosome associated apoptosis and autophagy regulator family member 2)
- BMP6 (bone morphogenetic protein 6)
